Organism: Homo sapiens
Source: miEAA, NPInter precursor

microRNAs (1):
hsa-mir-1301

microRNA set: B4GALT7
